# heparosan-N-sulfate-glucuronate 5-epimerase activity

Organism: Mus musculus
Source: Gene Ontology annotations
Aspect: molecular function
Evidence codes: IBA biological aspect of ancestor; IDA direct assay; IEA electronic annotation; ISO sequence orthology; ISS sequence or structural similarity

Catalysis of the reaction: (heparosan-N-sulfate)(n) = (heparan-N-sulfate)(n). Converts D-glucosyluronate residues to L-iduronate residues.

Genes annotated directly (1):
- Glce (glucuronyl C5-epimerase): enables, IDA (part of heparan sulfate proteoglycan biosynthetic process; occurs in Golgi apparatus) PMID:11279150; IEA; ISS; IBA; 2 more

Identifier: GO:0047464
Synonyms: heparosan-N-sulphate-glucuronate 5-epimerase activity
Parent terms: is a racemase and epimerase activity, acting on carbohydrates and derivatives
